EGR2 (early growth response 2)
Homo sapiens, ChEA3 tissue library, lung

Content: genes co-expressed with the factor in samples of this tissue

Co-expressed genes (300):
KLF4 BTG2 FOSB EGR3 ZFP36 FOS NR4A1 HBEGF EGR1 ATF3 JUNB OTUD1 ETS2 JUN OLR1 SLC25A25 SGK1 MS4A7 ALOX5 NR4A2 ADA2 ACP5 CLEC7A SLCO2B1 SPI1
RASGEF1B ZMYND15 CTSS SOCS3 MMP19 GLIPR2 TRIB1 SIGLEC1 LAPTM5 MSR1 ADAMTSL4 DUSP1 CSRNP1 PARVG MRC1 NCF2 APOBR SAMHD1 FCGR3A GLUL HK3 LIPA NFKBIZ PPP1R15A SLC15A3
SLC11A1 DDX3Y CD83 CXCL16 CD300LF MCL1 MAFB HLA-DMB NR4A3 NCKAP1L LAIR1 SIDT2 LPL RMDN3 ITM2B GPD1 THBD NXF1 THEMIS2 SLFN11 CYBB ALDH2 KLF6 IQSEC1 PTPN6
TNFSF13 MCEMP1 PLCB2 HCAR2 ATP6V1B2 FCGRT LTA4H C1QC PNPLA6 MAN2B1 B3GNT5 MYD88 C1QA NCOA7 GGA2 ADPRH TLR8 OSBPL11 FPR3 HLA-DMA PIGA TFEC MARCO UBL3 BCL6
LRRFIP1 TREM1 HLA-DRA LYZ OSCAR RNF149 SUSD6 CD4 TMEM273 GSAP CCR1 ITGAX ASAH1 BHLHE40 ARHGAP30 MS4A14 NLRC4 CD68 MYO1F MAP3K8 FGR SEMA4A CD74 HCK RGCC
ITGAM CSF1R FKBP15 CBX7 CTSO ARRB2 SERPING1 C9orf72 APOC1 TP53INP2 C1orf162 PNRC2 CYTH1 ZNF331 PPP1R15B CMKLR1 ZFP36L1 DPEP2 NFAM1 SCPEP1 GABARAPL1 DOCK8 PELI1 ACE TNFRSF14
PLEKHO2 CALCOCO1 CD302 ABCG1 RPS6KA1 PARP12 KCNAB2 AOC3 GPR34 PTPRE RHOB DOCK2 SIRPB1 ARRDC4 ENPP4 SIRPA CERT1 MGAT3 RALGDS JAML RIPK1 ARAP1 C2 FLVCR2 MPEG1
STX12 PTAFR KLF2 ZFAND5 RAP1A RARA DOK3 SELENOP STING1 MYADM CSF2RB IQSEC3 CD163 PLK3 TRIM22 GRN IRF8 PIK3R5 FFAR4 CLK1 RNF13 FGD5 MKNK1 BHLHE41 HLA-DPA1
EVL UBA7 LGALS9 PER1 FBP1 TYMP FIG4 EVI2B SPATA13 TREM2 GLDN KDM6B LILRB1 MOB3B HCLS1 HLA-DOA PTPRO APOE KLF10 HLF C1QB EMILIN2 ADCY7 CASP1 OAS2
SLC27A3 PRAM1 SLC15A2 GPNMB ITGB2 VASH1 SLC49A3 CITED2 KLKB1 ANOS1 NHLRC3 RNF146 GPA33 ITGAL ARHGEF6 LMBRD1 ZMAT1 ZCCHC2 FGD2 MS4A4A SLC19A2 LCP2 FCGR1BP TLR4 PPT1
WAS B3GNT2 PRKCD TNFSF12 TOB2 LILRB3 MR1 TLR7 RGS2 CAT FGL2 RASSF4 CCDC88B ACSL1 PLBD1 SLC6A1 FBXL5 SH2B3 TMEM198B PDE1B LY86 DCSTAMP CRY2 IQCN GBP1
SRSF5 TBC1D9 WSB1 VSIG4 CELF2 ALOX5AP HNMT SLC43A2 CD101 SNX1 SH3BP5 SNX10 CD86 IL6R SERINC1 P2RX7 STAT5A RIPK3 FEM1C COLEC12 LMO2 CCDC69 CREBL2 RAPGEF1 C5AR1
